Organism: Homo sapiens
Source: Harmonizome dataset HuBMAP ASCT+B Annotations
Set type: cell type
Association: gene-cell type associations from curated genetic association studies
Measurement: association by various assays and literature curation

Genes (15):
CR1, CR2, CXCL13, FCER2, FCGR2B, FNBP1, KLF6, MADCAM1, MFGE8, NGFR, POSTN, PTHLH, SOX9, THBD, THY1

Gene set: Spleen_CT1_Follicular Dendritic Cell
Link: http://purl.obolibrary.org/obo/CL_0000442
